# FAM5C

Organism: Homo sapiens
Source: Enrichr library BioPlex 2017
Set type: proteins that physically interact with the named protein or belong to its complex
Resource: http://bioplex.hms.harvard.edu/

Genes (16):
- ATG2B (autophagy related 2B)
- BRINP2 (BMP/retinoic acid inducible neural specific 2)
- BUB1 (BUB1 mitotic checkpoint serine/threonine kinase)
- CCDC88A (coiled-coil and HOOK domain protein 88A)
- DHFR2 (dihydrofolate reductase 2)
- DNAJB9 (DnaJ heat shock protein family (Hsp40) member B9)
- EDEM2 (ER degradation enhancing alpha-mannosidase like protein 2)
- FAT1 (FAT atypical cadherin 1)
- KIAA0232 (KIAA0232)
- LRP5 (LDL receptor related protein 5)
- NRP2 (neuropilin 2)
- STIM2 (stromal interaction molecule 2)
- TUBA1A (tubulin alpha 1a)
- TUBA4A (tubulin alpha 4a)
- TXNDC15 (thioredoxin domain containing 15)
- ZNG1A (Zn regulated GTPase metalloprotein activator 1A)
